# protein phosphorylated amino acid binding

Organism: Canis lupus familiaris
Source: Gene Ontology annotations
Aspect: molecular function
Evidence codes: IEA electronic annotation

Binding to a phosphorylated amino acid residue within a protein.

Genes annotated directly (1):
- A0A8I3NGQ0: enables, IEA

Further genes annotated to more specific terms (44):
A0A8I3MVQ9, ABL1, BCAR3, CBL, CBLB, CBLC, CRKL, FBXW7, FGR, GRAP, GRAP2, HCK, IRS1, LCK, LDLRAP1, LEO1, LOC100856339, MAPK1, NCK2, NEDD4, PCIF1, PIK3R2, PIN1, PLCG2, PTPN3,
PTPN6, RASA1, RTF1, SAMSN1, SCAF4, SCAF8, SH2D3A, SH2D3C, SHB, SHC3, SHD, SHE, SHF, SOCS3, SYK, VAV1, VAV2, YWHAE, ZAP70

Identifier: GO:0045309
Parent terms: is a phosphoprotein binding
Child terms with annotated genes: phosphotyrosine residue binding (34); phosphoserine residue binding (9); phosphothreonine residue binding (3)
